Relations of Saccharomyces cerevisiae SNU13 in curated interaction databases, through Pathway Commons

SNU13 interacts with ADA2 (IntAct) [PMID 21734642]; ARD1 (IntAct/BioGRID) [PMID 16554755]; BMS1 (IntAct) [PMID 10684247]; CTR9 (IntAct) [PMID 10684247]; DSN1 (BioGRID) [PMID 21107429]; ESF1 (IntAct) [PMID 14690591]; GLE1 (IntAct) [PMID 10684247]; HAS1 (IntAct) [PMID 10684247]; KRR1 (IntAct) [PMID 10684247]; LSM1 (BioGRID) [PMID 23222640]; LSM2 (IntAct) [PMID 26829225]; LSM3 (IntAct) [PMID 26829225]; LSM4 (IntAct) [PMID 18953335, 26829225]; LSM5 (IntAct) [PMID 26829225]; LSM6 (IntAct) [PMID 26829225]; LSM7 (IntAct) [PMID 26829225]; LSM8 (IntAct) [PMID 26829225]; NDC1 (IntAct) [PMID 10684247]; NOC4 (IntAct/BioGRID) [PMID 10684247, 22431976, 29361028]; NOP14 (IntAct) [PMID 10684247]; NOP16 (IntAct) [PMID 10684247]; NOP56 (IntAct/BioGRID) [PMID 12215523, 15670595, 16554755, 18268103, 18268104, 29054886]; NOP58 (IntAct/BioGRID) [PMID 12068309, 15670595, 18268104, 21558325, 25060708, 25170085]; NOP9 (IntAct/BioGRID) [PMID 14690591]; NSA2 (IntAct) [PMID 10684247].
SNU13 interacts with NUP133 (IntAct) [PMID 10684247]; NUP188 (IntAct) [PMID 10684247]; NUP85 (IntAct) [PMID 10684247]; OLA1 (IntAct) [PMID 10684247]; PEX5 (IntAct) [PMID 29054886]; PNO1 (IntAct) [PMID 10684247]; PRP19 (BioGRID) [PMID 11804584]; RFC5 (IntAct/BioGRID) [PMID 16554755]; RPF2 (IntAct/BioGRID) [PMID 21926967, 23788678]; SEN1 (IntAct) [PMID 18342605]; SGF29 (IntAct/BioGRID) [PMID 21734642]; SLF1 (BioGRID) [PMID 22271760]; TAF5 (IntAct/BioGRID) [PMID 21734642]; TAF9 (IntAct) [PMID 21734642]; TOM1 (BioGRID) [PMID 27552055]; UTP4 (BioGRID) [PMID 22431976].
SNU13 is affected by C/D box small nucleolar RNAs (IntAct) [PMID 12007400, 14681455]; S-adenosyl-L-methioninate (IntAct) [PMID 12007400, 14681455].
SNU13 is in a complex with LSM2 (IntAct) [PMID 11804584, 14681455, 19941820, 22762203]; LSM3 (IntAct) [PMID 11804584, 14681455, 19941820, 22762203]; LSM4 (IntAct) [PMID 11804584, 14681455, 19941820, 22762203]; LSM5 (IntAct) [PMID 11804584, 14681455, 19941820, 22762203]; LSM6 (IntAct) [PMID 11804584, 14681455, 19941820, 22762203]; LSM7 (IntAct) [PMID 11804584, 14681455, 19941820, 22762203]; LSM8 (IntAct) [PMID 11804584, 14681455, 19941820, 22762203]; NOP56 (IntAct) [PMID 12007400, 14681455]; NOP58 (IntAct) [PMID 12007400, 14681455].